AMP-activated protein kinase activity
Bos taurus, Gene Ontology annotations

Catalysis of the reaction: ATP + a protein = ADP + a phosphoprotein. This reaction requires the presence of AMP.

Identifier: GO:0004679
Synonyms: 5'-AMP-activated protein kinase activity; protein kinase A activity
Parent terms: is a protein serine/threonine kinase activity
Aspect: molecular function
Evidence codes: IEA electronic annotation

Genes annotated directly (2):
- PRKAA1 (protein kinase AMP-activated catalytic subunit alpha 1): enables, IEA
- PRKAA2 (protein kinase AMP-activated catalytic subunit alpha 2): enables, IEA
